Translation protein SH3-like domain
Homo sapiens, Harmonizome dataset InterPro Predicted Protein Domain Annotations

Link: https://www.ebi.ac.uk/interpro/entry/IPR008991
Set type: protein domain
Association: protein-protein domain associations by sequence similarity to domain signatures
Measurement: association by computational motif search

Genes (14):
EIF5A2, SUPT5H, RPL14, RPL26, EIF5A, RPL8, RPL21, EIF5AL1, MRPL19, RPL27, RPL26L1, MRPL24, RPL6, MRPL2
